# ARID3A (AT-rich interaction domain 3A)

Organism: Homo sapiens
Source: ChEA3 tissue library, lymphatic
Content: genes co-expressed with the factor in samples of this tissue

Co-expressed genes (300):
RP11-42L13.2, RP11-643A5.1, RP3-377O6.2, RP11-557C9.1, MRPL57P1, MORF4L1P7, HYAL6P, RP11-42L13.3, ATG3P1, NIPA2P2, AP000705.6, RP5-1173P7.1, RP11-138C24.2, MBNL3, RP4-591B8.3, CTD-2299E8.1, CTD-2533G20.1, NF1P11, CTD-2269E23.3, RP11-143H17.1, ZNF619P1, AC091492.2, MAGEA5P, FAM8A4P, RP13-157F18.2,
CHIAP3, S100G, NDUFS5P4, CYCSP6, SUMO2P2, AL022344.2, CTC-339O9.2, RP11-601H16.1, FREM2, CRH, RP11-100E13.3, HAVCR1, GUCA2A, SOX14, CHCHD3P2, ZNF486, RP11-536C10.26, GPR15LG, SLC39A2, AC008132.14, FAHD2P1, KRT20, KB-1073A2.1, RP11-684B2.5, TDRD1,
SLC60A2, DHRS2, RP11-84C10.1, PTPRR, SLC7A15P, PRLR, LSP1P3, PSORS1C2, CTC-559E9.13, RP11-959I15.1, RPS20P23, RP11-56H7.2, RPL17P35, PLA2G2F, KRTAP8-3P, RP11-1217F2.22, MAGEA8, RP11-611O2.6, PCDH10, LRRC19, PLEKHG6, RP11-288C17.3, HCAR1, RP11-98E6.1, HOXA13,
FZD5, CST6, DLGAP1, ACE2, ASIC5, BSNDP1, RP11-427P5.2, CTB-167G5.6, RPL7L1P2, ACOX1, CYP2J2, CTD-2138O14.1, SACK1B, UPK1B, RP11-30B1.1, TRIM33, BNIP3P24, AC009310.1, RP11-499O7.4, NIPAL1, SCIN, RP11-399K21.5, RPL31P40, HSD17B1, ELF5,
NOP56P2, NFYAP1, ADGRF4, RPL37P21, AC027124.2, MTND1P21, BNIP3P16, ANGPT4, HMGCS2, TOX3, SKP2, BMP3, GFPT1, MYCL, RPL7P29, HIC2, CCNG2, C7orf33, AC005229.5, NF1P4, PADI3, RP11-472F14.4, SLC30A2, SCNN1G, TRHDE,
CYP2C60P, GRHL1, ST13P14, RP11-1217F2.19, RP11-614F17.1, CEACAMP5, ADAM10, AC010141.4, RP11-468N14.7, RP1-93L7.4, ARF1P3, RP11-108N13.1, MTCO3P35, NDUFA3P3, OLR1, AMOT, NEBL, ZNF91, SP6, CTD-2269E23.4, GUSBP12, CYP4Z2P, OR7E4P, FERMT1, NBPF22P,
AC002127.2, AC024067.1, HIGD1AP12, HSPD1P6, PSCA, CFAP47, RP5-862P8.2, VGLL1, NPPB, DENND4C, CTD-2526L21.3, GPLD1, CERS3, UQCRHP2, RP11-79C23.1, UPK3A, OSBPL9P5, RP11-184J23.2, RP11-288C17.1, TMEM229A, AXDND1, FAM166AP7, UNC13C, RP11-575G13.3, ZNF440,
RP11-357J22.1, PPARG, RPL32P35, AMMECR1LP1, ZNF296, ZNF321P, FUT9, HMGB1P16, AC112229.6, TSEN2, IGFBP3, PTPN20CP, SPAM1, RP11-21I4.3, CCDC27, COX6CP18, SOWAHB, OR5AC4P, SLC11A2, RP11-697G4.4, MED15P1, TMEM45B, RP11-11N6.1, TLR7, FMO9P,
COX6B1P6, CST9LP2, MAVS, CDKL5, GRHL3, TMEM154, LMBRD2, VN1R90P, DEFB108E, RAX2, ACER2, NIPAL4, NPY4R2, ATP12A, CTD-2542C24.14, R3HDM2P1, MTND4P5, FSCB, AC104451.2, VSIG2, MTND4P4, SPTSSB, CDCA4P4, RP11-232D9.4, NOL9,
PKHD1, ISM2, GRAMD4P3, RP11-758B24.1, CD24, SLC38A4, RP11-216F5.1, PPP1R14D, HMGN1P6, ZFP14, LIPG, CTD-2017D15.1, RP11-123J14.4, SLC23A2, PRSS27, ZNF439, RP11-515C16.1, MYCBPAP, ZNF66, CCNYL2, RP11-89K18.1, GS1-541M1.2, RP5-1100H13.3, OR7E62P, PARD6B,
OR7E149P, CTD-2046J7.1, NECTIN4, MTCO1P5, HSPE1P11, AC007040.11, AC091069.1, RP11-557C9.3, MTND3P8, DPRX, RP11-91I11.1, AC023449.2, SLC36A1, PHACTR1, CTAGE15, FER1L4, RNF11P2, MAN1A2, ZNF826P, AL662852.1, AL929561.1, BX248413.1, CR388407.1, CR547123.1, CR933783.1,
TMEM212, PCMTD1P3, NEK5, PGCKA1, SMIM5, RP11-54O7.10, RPS7P11, LCN15, PHKBP1, CTD-2554C21.1, ZNF732, MIX23P3, DIPK2A, MTCO1P27, KRT19P6, NDUFS5P1, MTCO3P2, RP11-115A15.4, QSER1, RP4-789D17.4, LMOD3, NHLH2, ANKRD44, RP11-973N13.2, MTCO3P16
